Organism: Mus musculus
Source: miEAA, miRWalk Pathways mature

microRNAs (47):
mmu-miR-122-5p, mmu-miR-146a-5p, mmu-miR-297a-5p, mmu-miR-124-3p, mmu-miR-181a-5p, mmu-miR-375-3p, mmu-miR-541-5p, mmu-miR-326-3p, mmu-miR-466h-5p, mmu-miR-190a-5p, mmu-miR-223-3p, mmu-miR-17-5p, mmu-miR-26a-5p, mmu-miR-106a-5p, mmu-miR-136-5p, mmu-miR-106b-5p, mmu-miR-425-5p, mmu-miR-155-5p, mmu-miR-1a-3p, mmu-miR-20a-5p, mmu-miR-9-5p, mmu-miR-451a, mmu-miR-15a-5p, mmu-miR-362-5p, mmu-miR-150-5p,
mmu-miR-16-5p, mmu-miR-758-3p, mmu-miR-7b-5p, mmu-miR-301b-3p, mmu-miR-24-3p, mmu-miR-324-3p, mmu-miR-30e-5p, mmu-miR-709, mmu-miR-31-5p, mmu-mir-29a, mmu-miR-133a-3p, mmu-let-7c-5p, mmu-miR-340-5p, mmu-mir-137, mmu-miR-19b-3p, mmu-miR-93-5p, mmu-let-7b-5p, mmu-miR-143-3p, mmu-miR-126a-3p, mmu-miR-149-5p, mmu-miR-34b-5p, mmu-miR-449a-5p

microRNA set: P00047 PDGF signaling pathway
